# sensory system disease

Organism: Rattus norvegicus
Source: Rat Genome Database disease ontology annotations
Further genes annotated only to more specific terms: 9806
Evidence codes: ISO sequence orthology

A nervous system disease which is located in a part of the nervous system responsible for processing sensory information that consists of sensory receptors, neural pathways, and parts of the brain involved in sensory perception. Commonly recognized sensory systems are those for vision, hearing, somatic sensation (touch), taste and olfaction (smell).

Genes annotated directly (1):
- Pdyn (prodynorphin): ISO from CTD PMID:19200067

Identifier: DOID:0050155
Synonyms: sensation disorder; Sensation Disorders; Sensory Disorder; Sensory Disorders; sensory system diseases; special senses disorder
Parent terms: is a disease; is a nervous system disease; is a Neurologic Manifestations
Child terms with annotated genes: autoimmune disease of eyes, ear, nose and throat (24); sensory organ benign neoplasm (4); sensory system cancer (819); auditory system disease (1164); skin disease (8409); mouth disease (1145); eye disease (3325); Vision Disorders (304); Taste Disorders (6); Hearing Disorders (939); Olfaction Disorders (30); Otorhinolaryngologic Diseases (1775); Somatosensory Disorders (1051)
